Structure: stomach mesentery
Species: Mus musculus
Database: Alliance of Genome Resources curated wild-type expression
Identifier: EMAPA:17024
Parent terms: part of stomach
Child terms with annotated genes: dorsal mesogastrium (471); ventral mesogastrium (9)
Aspect: anatomical structure
Further genes annotated only to more specific terms: 474

Genes expressed here (24):
- Trim2 (tripartite motif-containing 2): (TS23, RNA in situ) PMID:21267068
- Cd55b (CD55 molecule, decay accelerating factor for complement B): (TS23, RNA in situ) PMID:21267068
- Adamts19 (ADAM metallopeptidase with thrombospondin type 1 motif 19): (TS23, RNA in situ) PMID:21267068
- Cyp2j9 (cytochrome P450, family 2, subfamily j, polypeptide 9): (TS23, RNA in situ) PMID:21267068
- Tcf21 (transcription factor 21): (TS20, RNA in situ) PMID:9545521
- Sulf1 (sulfatase 1): (TS20, RNA in situ) PMID:20503373
- Itpk1 (inositol 1,3,4-triphosphate 5/6 kinase): (TS23, RNA in situ) PMID:21267068
- Alx1 (ALX homeobox 1): (TS17, RNA in situ) PMID:9676189
- Tm4sf5 (transmembrane 4 superfamily member 5): (TS23, RNA in situ) PMID:21267068
- Muc16 (mucin 16): (TS23, RNA in situ) PMID:21267068
- Frmd5 (FERM domain containing 5): (TS23, RNA in situ) PMID:21267068
- Slc27a1 (solute carrier family 27 (fatty acid transporter), member 1): (TS23, RNA in situ) PMID:21267068
- Txk (TXK tyrosine kinase): (TS23, RNA in situ) PMID:21267068
- Lrrn2 (leucine rich repeat protein 2, neuronal): (TS23, RNA in situ) PMID:21267068
- Adam12 (ADAM metallopeptidase domain 12): (TS23, RNA in situ) PMID:21267068
- Dact1 (dishevelled-binding antagonist of beta-catenin 1): (TS23, RNA in situ) PMID:21267068
- Il13ra1 (interleukin 13 receptor, alpha 1): (TS23, RNA in situ) PMID:21267068
- Cyp26a1 (cytochrome P450, family 26, subfamily a, polypeptide 1): (TS20, RNA in situ) PMID:10354487
- Fbln2 (fibulin 2): (TS23, RNA in situ) PMID:21267068
- Cobl (cordon-bleu WH2 repeat): (TS17, knock-in reporter) PMID:7586755
- Nell2 (NEL-like 2): (TS23, RNA in situ) PMID:21267068
- Podn (podocan): (TS23, RNA in situ) PMID:21267068
- Sulf2 (sulfatase 2): (TS20, RNA in situ) PMID:20503373
- Lgi3 (leucine-rich repeat LGI family, member 3): (TS23, RNA in situ) PMID:21267068
